Organism: Gallus gallus
Source: Gene Ontology annotations
Aspect: cellular component
Evidence codes: IEA electronic annotation; ISS sequence or structural similarity

Genes annotated directly (2):
- KDELR2 (KDEL endoplasmic reticulum protein retention receptor 2): colocalizes with, IEA; ISS | located in, IEA
- KDELR3 (KDEL endoplasmic reticulum protein retention receptor 3): colocalizes with, IEA | located in, IEA

Genes annotated directly: located in, IEA (9):
ARCN1, COPA, COPB1, COPB2, COPE, COPG1, COPG2, COPZ1, TMEM199

Further genes annotated to more specific terms (1):
TMED3

GO term: COPI-coated vesicle membrane
The lipid bilayer surrounding a COPI-coated vesicle.
Identifier: GO:0030663
Synonyms: COPI coated vesicle membrane
Parent terms: is a Golgi-associated vesicle membrane; is a coated vesicle membrane; part of COPI-coated vesicle
Child terms with annotated genes: COPI vesicle coat (9)
